Organism: Homo sapiens
Source: UniBind robust binding sites (part 2 of 3)
Method: ChIP-seq peaks with a well-placed motif match, within 1000 bases of a transcription start site; from most of the collection's experiments

Genes with a site, most supported first, continued:
TRIM34, TRIM5, TRIM22, TAF10, ENSG00000291143, LMO1, DENND2B, AKIP1, NRIP3, NRIP3-DT, TMEM41B, ZNF143, ZNF143-AS1, WEE1, RPL23AP65, SBF2-AS1, CTR9, ENSG00000289976, H3P33, ENSG00000254680, AC013549.3, LINC00958, RN7SKP151, LINC02683, RRAS2,
COPB1, CALCB, MIR6073, NUCB2, NCR3LG1, AC124798.2, AC124798.1, ENSG00000256464, TSG101, ENSG00000289499, SPTY2D1, NAV2-AS3, HTATIP2, PRMT3, AC090707.2, GAS2, LOC100131557, ELP4-AS1, ENSG00000281880, ENSG00000285283, ENSG00000227160, QSER1, ENSG00000284969, CD59, FBXO3,
LINC02722, NAT10, SLC1A2-AS1, RAG1, ALKBH3-AS1, AC087521.3, CD82, AC010768.2, DGKZ, MDK, ZNF408, ARHGAP1, MADD-AS1, AC090559.2, ENSG00000254780, OR10AG1, SLC43A1, BTBD18, ENSG00000254601, OR4D9, MS4A3, CCDC86, AP000777.2, PTGDR2, ZP1,
CD6, CD5, VPS37C, TMEM138, CYB561A3, TMEM216, ENSG00000254454, AP001363.2, TUT1, ENSG00000255508, B3GAT3, SNORA57, CSKMT, ENSG00000255432, C11orf98, LBHD1, UQCC3, BSCL2, SLC3A2, ENSG00000256847, LGALS12, PLAAT3, RCOR2, TRPT1, NUDT22,
PPP1R14B, PRDX5, CCDC88B, LOC102723878, SLC22A11, SF1, ENSG00000269038, MAJIN, BATF2, SAC3D1, SLC22A20P, AP000944.1, ENSG00000278144, ENSG00000289259, ENSG00000289883, ENSG00000278217, MAP3K11, MIR4690, SIPA1, AP5B1, MUS81, GAL3ST3, KLC2, LOC124902694, RAB1B,
ENSG00000254762, B4GAT1, B4GAT1-DT, SLC29A2, NPAS4, MRPL11, RBM4B, LRFN4, MIR3163, KDM2A, ANKRD13D, AP001885.2, CLCF1, ENSG00000256514, AP003419.3, NDUFV1, NDUFV1-DT, AP003385.3, ENSG00000231793, ACY3, ALDH3B1, CHKA, KMT5B, C11orf24, LOC105369363,
TESMIN, CTTN, ENSG00000246889, SHANK2, ACTE1P, KRTAP5-9, LRRC51, ENSG00000238048, RNU7-105P, PDE2A, ARAP1, STARD10, ENSG00000289625, RELT, MRPL48, AP003717.1, LOC100421622, ENSG00000280269, PGM2L1, AP001372.1, NEU3, OR2AT4, ENSG00000284722, AP001972.1, ENSG00000279117,
MIR326, ARRB1, AP002815.1, EMSY, EMSY-DT, LINC02757, TSKU, TSKU-AS1, RSF1, ENSG00000254829, KCTD14, ALG8, KCTD21-AS1, AP003086.1, ENSG00000227097, PRCP, RAB30, PCF11, CCDC90B, ENSG00000255234, DLG2, CREBZF, PICALM, RNU6-560P, CCDC81,
FZD4, FZD4-DT, CTSC, AP003718.1, VSTM5, AP000786.1, KDM4D, ENSG00000270578, ENSG00000270689, SESN3, FAM76B, CEP57, ENSG00000255679, ENSG00000255059, ARHGAP42, BIRC3, BIRC2, ENSG00000288833, LOC102723838, CASP4, AASDHPPT, KBTBD3, ALKBH8, ACAT1, AP002433.1,
EXPH5, ENSG00000254890, ENSG00000290078, POU2AF1, CFAP68, FDXACB1, ENSG00000258529, CRYAB, LOC124902825, PAFAH1B2, ENSG00000254678, SIDT2, AP000757.2, TMPRSS13, IL10RA, JAML, CD3E, CD3D, UBE4A, AP001267.4, KMT2A, AP001267.2, MIR6716, RPS25, TRAPPC4,
ENSG00000283704, H2AX, DPAGT1, ABCG4, DRC12, ENSG00000289553, NECTIN1-AS1, RPS4XP12, LOC124902828, GRAMD1B, ZNF202, ENSG00000290080, VWA5A, OR8B8, ENSG00000229386, ENSG00000290695, PANX3, RNU2-35P, HYLS1, AP001893.3, ENSG00000289398, ENSG00000289936, ETS1-AS1, SENCR, KCNJ5,
KCNJ5-AS1, ENSG00000287426, NFRKB, ZBTB44-DT, ZBTB44, SNX19, NCAPD3, AP001999.3, NINJ2, NINJ2-AS1, RAD52, ENSG00000275811, FBXL14, WNT5B, ENSG00000289832, RNU6-174P, LINC02443, PLEKHG6, CD27, TAPBPL, CD27-AS1, GAPDH, ENSG00000255966, ZNF384, ENSG00000289303,
AC125494.2, LAG3, GNB3, C12orf57, RNU7-1, U47924.2, MIR141, U47924.1, PEX5, AC018653.1, ENSG00000255977, CLEC4C, SLC2A3, C3AR1, ENSG00000256171, AICDA, RIMKLB, PHC1, AC006581.2, KLRG1, AC006581.1, LOC374443, CD69, KLRF2, CLEC12A,
GABARAPL1, ENSG00000255958, KLRK1, RNU7-60P, ENSG00000256237, ETV6, MANSC1, ENSG00000290048, GPRC5D-AS1, H4C16, PLEKHA5, AEBP2, BCAT1, ENSG00000278969, LINC02909, IRAG2, AC022509.4, INTS13, MED21, ENSG00000290042, PTHLH, PPIAP44, ENSG00000233381, AC016957.2, AC048344.4,
RNU6-494P, LINC02471, YAF2, PRICKLE1, LOC100419293, SLC38A2, AC008083.4, MIR4494, ENSG00000257906, AC004241.4, SLC48A1, ENSG00000258051, AC117498.1, CACNB3, ARF3, ENSG00000272822, PRKAG1, RHEBL1, TUBA1B, ENSG00000258017, PRPF40B, TMBIM6, SMARCD1, DIP2B, ATF1,
TMPRSS12, RN7SL519P, TMT1A, ENSG00000289695, SLC11A2, BIN2, SLC4A8, SLC4A8-AS1, NR4A1, ATG101, AC025259.1, KRT73-AS1, KRT1, KRT77, ENSG00000257343, BTBD10P1, KRT8, IGFBP6, ITGB7, RARG, ESPL1, AAAS, SP7, MAP3K12, HOTAIR,
MIR148B, TESPA1, CD63, CD63-AS1, GDF11, DNAJC14, TMEM198B, DGKA, AC034102.8, ERBB3, PA2G4, AC034102.6, MYL6B, SMARCC2, AC073896.4, ANKRD52, CS, IL23A, ENSG00000274823, BAZ2A, PTGES3, NACA, NAB2, STAT6, SHMT2,
AC137834.2, INHBC, LOC124902947, ARHGAP9, SLC26A10P, AGAP2, CDK4, AVIL, ENSG00000257159, SLC16A7, ENSG00000257865, MIRLET7I, LINC01465, KICS2, ENSG00000243024, XPOT, AC078962.3, RNA5SP362, TMBIM4, ENSG00000228144, NUP107, LOC100507250, LYZ, AC020656.1, MYRFL,
CNOT2, PRANCR, PTPRR, TSPAN8, LGR5, AC090116.1, AC089984.1, AC090502.2, CCNG2P1, KRR1, PHLDA1, PHLDA1-AS1, ENSG00000257839, OSBPL8, PPP1R12A, PPP1R12A-AS1, RPL6P25, LOC100287355, AC010201.3, AC010201.1, ENSG00000279939, LINC02392, LINC02404, ENSG00000257345, UBE2N,
PLXNC1, AC073655.3, NDUFA12, METAP2, LTA4H, ENSG00000289949, ELK3, ENSG00000287454, CDK17, AC007513.1, ACTR6, SCYL2, DEPDC4, CHPT1, AC010205.1, GNPTAB, WASHC3, AC025265.2, UQCC6, NFYB, ASCL4, LOC196469, SELPLG, MIR4496, SSH1,
MYO1H, KCTD10, ATP2A2, ENSG00000289311, ANAPC7, ARPC3, VPS29, RAD9B, ENSG00000278993, PPTC7, ENSG00000258373, OAS1, SLC8B1, PLBD2, AC009731.1, LOC124900323, MED13L, LINC00173, AC125603.3, SPRING1, RNFT2, TAOK3, RN7SKP197, AC004263.1, RNU4-2,
SRSF9, DYNLL1, NRAV, RNF10, LOC128071547, C12orf43, P2RX7, P2RX4, RNF34, ENSG00000256742, ENSG00000286586, RHOF, AC084018.1, CFAP251, LRRC43, ENSG00000280381, CDK2AP1, AC068790.3, CCDC92, AC068790.6, AC068790.9, UBC, MIR5188, AACS, LINC00939,
ENSG00000256128, ENSG00000249345, LINC00507, TMEM132D, AC063926.1, ENSG00000256810, ENSG00000280150, ANKLE2, ENSG00000278949, ZNF891, ZNF10, ENSG00000256825, TPTE2-AS1, PSPC1, LINC01072, GJB2, AL512652.1, ZDHHC20, SPATA13-AS1, ATP12A, ENSG00000231417, CPAP, AMER2, ATP8A2, RNF6,
AL138966.2, ENSG00000218198, MTIF3, ENSG00000289827, FLT3, PAN3, ENSG00000261485, FLT1, ENSG00000279393, RNU6-53P, ENSG00000122043, AL353648.1, ENSG00000286286, FRY, BRCA2, ZAR1L, N4BP2L1, STARD13, ENSG00000288767, GAMTP2, NBEA, PROSER1, NHLRC3, LHFPL6, RNY4P14,
ENSG00000215483, ENSG00000230710, ELF1, ENSG00000229473, MIR5006, VWA8, VWA8-AS1, SMARCE1P5, GTF2F2, LRRC63, SUCLA2, NUDT15, RB1, RB1-DT, LPAR6, FNDC3A, CAB39L, SETDB2, EBPL, TRIM13, MIR3613, KCNRG, ENSG00000176124, RNASEH2B, INTS6,
INTS6-AS1, RN7SL413P, ENSG00000279677, NEK3, MRPS31P5, ENSG00000250299, ENSG00000273784, ENSG00000237092, TDRD3, AL353660.1, POU4F1, NDFIP2, NDFIP2-AS1, ENSG00000292285, TGDS, CLDN10, FARP1, STK24, ENSG00000224418, DOCK9, ENSG00000260992, GAPDHP22, UBAC2, UBAC2-AS1, RN7SKP9,
ENSG00000218502, GPR18, MIR623, ENSG00000285448, TM9SF2, ENSG00000203441, CFL1P8, AL139035.2, AL355338.1, TMTC4, ENSG00000279237, ING1, SALL4P4, TUBGCP3, MCF2L, ENSG00000235280, ENSG00000289354, RNU1-16P, UPF3A, ENSG00000226158, CHAMP1, OR11H5P, TTC5, AL356019.1, PNP,
ANG, RNASE6, ENSG00000259130, ZNF219, AL161668.1, OR5AU1, LOC100129923, TRAV5, TRDV1, TRD-AS1, TRAJ41, ENSG00000259003, ENSG00000259054, LRP10, AJUBA, ENSG00000280129, CEBPE, BCL2L2, PPP1R3E, CMTM5, ENSG00000273618, JPH4, AL135999.3, DHRS4L2, DHRS4L1,
PCK2, DCAF11, FITM1, EMC9, CHMP4A, ENSG00000254692, RABGGTA, AL096870.6, LTB4R, NFATC4, AL161663.2, STXBP6, AL356756.1, AL133372.2, HEATR5A, HEATR5A-DT, SPTSSA, ENSG00000151327, PPP2R3C, PRORP, ENSG00000258790, NFKBIA, SEC23A, SEC23A-AS1, PNN,
MIA2, MIA2-AS1, LRR1, RPS29, RPL36AL, MGAT2, DMAC2L, MAP4K5, ATL1, LOC105370489, ERO1A, BMP4, LOC124903317, SAMD4A, MIR4308, LOC102723670, AL355073.1, LINC02284, TMEM260, CCDC198, PSMA3-AS1, TIMM9, KIAA0586, ENSG00000258996, LOC101927702,
C14orf39, LINC03033, LINC01303, ENSG00000288928, SNAPC1, ENSG00000186369, AL390816.2, AL049871.1, ENSG00000258411, SYNE2, ESR2, AL161756.1, AKAP5, AL139022.2, MIR4708, FUT8, ENSG00000276116, AL157997.1, CCDC196, TMEM229B, PIGH, ENSG00000258623, AL133313.1, LOC107984709, ZFP36L1,
DCAF5, EXD2, MED6, AC004817.3, SIPA1L1, ENSG00000259079, SNORD56B, AC005993.1, RGS6, AC004828.1, DCAF4, ENSG00000239544, PSEN1, ENSG00000258376, MIR4505, MIDEAS, ENTPD5, EIF2B2, TMED10, AL691403.2, AF111167.1, ENSG00000289340, FOS, BATF, GPATCH2L,
AC016526.4, AC007686.4, IRF2BPL, AC007686.3, ENSG00000289347, CIPC, ENSG00000259164, TMEM63C, AHSA1, VIPAS39, GTF2A1, GTF2A1-AS1, ENSG00000205579, RNU6-835P, HISLA, EFCAB11, ENSG00000259053, CALM1, AL139193.1, AL135818.1, AL135818.2, ENSG00000258446, CPSF2, NDUFB1, RIN3,
DICER1, DICER1-AS1, LINC02312, ENSG00000258511, BCL11B, EVL, ENSG00000258560, SLC25A29, ENSG00000258620, RN7SKP92, LINC02314, AL137779.1, ENSG00000259161, DYNC1H1, CINP, TECPR2, TRAF3, AL132712.1, MIR4710, INF2, ADSS1, ENSG00000279140, IGHV2-70, IGHV4-80, ENSG00000259300,
SCG5, AC123768.5, LOC105370759, EMC7, PGBD4, NOP10, NUTM1, LPCAT4, GOLGA8B, ZNF770, RASGRP1, BMF, ENSG00000259307, RNA5SP392, AC013356.3, RAD51, RAD51-AS1, GCHFR, INO80, RPAP1, LOC105370791, JMJD7-PLA2G4B, JMJD7, AC020659.2, CAPN3,
UBR1, EPB42, MAPDA, LCMT2, TUBGCP4, ZSCAN29, TP53BP1, MAP1A, GOLM2, ENSG00000289277, CTDSPL2, TERB2, SHF, AC051619.8, AFG2B, SNORA41B, FBN1, FBN1-DT, COPS2, ENSG00000259467, ENSG00000259545, DTWD1, FAM227B, USP50, TRPM7,
LOC128092252, DMXL2, ENSG00000259296, TMOD2, ENSG00000289025, AC023906.3, GNB5, MYO5C, ATOSA, RSL24D1, DNAAF4, DNAAF4-CCPG1, PYGO1, ENSG00000285805, RFX7, RNU6-1287P, TCF12, ENSG00000285253, TCF12-DT, RPS13P7, AC018904.2, ENSG00000240163, ANXA2, ICE2, RORA-AS1,
VPS13C, ENSG00000259251, LOC107984784, TPM1, ENSG00000259498, RPS27L, APH1B, USP3, USP3-AS1, HERC1, SNX1, CSNK1G1, ZNF609, CILP, RNU5B-1, HACD3, ENSG00000289992, DIS3L, DIS3L-AS1, MAP2K1, ZWILCH, RPL4, ENSG00000259347, SMAD3-AS1, RNU6-1,
ENSG00000260109, ENSG00000259286, RPLP1, U3, ENSG00000289525, TLE3, AC048383.1, SALRNA3, PKM, AC022188.1, LOXL1-AS1, PML, CCDC33-AS1, ENSG00000277718, SEMA7A, ARID3B, CSK, MIR4513, ULK3, NEIL1, ENSG00000275645, AC105137.2, PTPN9, AC090181.2, TSPAN3,
HMG20A, PEAK1, IREB2, ENSG00000259555, MORF4L1, MTHFS, ZFAND6, FAH, MESD, ENSG00000277782, MEX3B, CPEB1-AS1, WHAMM, TM6SF1, AC024270.5, AC103876.1, ZNF592, PDE8A, ENSG00000291212, DET1, FANCI, POLG, POLG-DT, ENSG00000259273, IDH2,
GDPGP1, CIB1, AC103739.2, BLM, CRTC3-AS1, CRAT37, ST8SIA2, FAM174B, ENSG00000272298, ENSG00000272888, ENSG00000288872, ENSG00000258476, MCTP2, AC015722.1, LUNAR1, LRRC28, AC015660.5, LYSMD4, AC015712.7, CHSY1, ENSG00000289271, TM2D3, ENSG00000289028, TARS3, ENSG00000290010,
PIGQ, NHLRC4, ENSG00000282907, UNKL-AS1, AL031600.2, TBL3, ENSG00000277602, CASKIN1, SRRM2, SRRM2-AS1, LOC101929566, OR1F2P, ZNF200, LINC00921, ENSG00000290183, IFT38, AC006111.1, ENSG00000280063, CORO7-PAM16, CORO7, HMOX2, NMRAL1, ENSG00000260338, AC087190.2, HAPSTR1,
RN7SL493P, ENSG00000285543, AC131649.1, MTND5P33, LITAF, ENSG00000241641, ARL6IP1, ENSG00000260342, AC099518.6, TMC5, CCP110, VPS35L, ACSM3, AC005632.3, MOSMO, POLR3E, AC127459.1, UBFD1, EARS2, PALB2, PRKCB, AC008731.1, SLC5A11, LOC100421173, AQP8,
ZKSCAN2, ZKSCAN2-DT, NSMCE1, NSMCE1-DT, IL21R-AS1, TPRKBP2, RNY1P10, CLN3, C16orf54, AC009133.3, MAZ, AC009133.2, ENSG00000280607, HIRIP3, INO80E, ALDOA, AC093512.1, CORO1A, ENSG00000261416, SEPTIN1, ZNF771, ITGAL, ZNF764, ENSG00000260113, SRCAP,
SRCAP-AS1, MIR4519, ZNF668, AC135050.4, ARMC5, RUSF1, RUSF1-DT, ENSG00000260472, AC074050.2, CLUHP3, GPT2, PHKB, ITFG1, SIAH1, N4BP1, ENSG00000289119, AC023813.1, ZNF423, AC007610.2, TENT4B, LOC124900375, ENSG00000260031, NKD1, AC007728.3, CHD9,
ENSG00000288801, ENSG00000287909, ENSG00000280392, LINC02140, LOC105371272, ENSG00000279764, MT2A, NUP93, HERPUD1, ENSG00000279803, CCDC102A, ADGRG5, ENSG00000288753, SPMIP8, USB1, ZNF319, MMP15, AC012325.1, ENSG00000246898, TK2, AC010542.4, CKLF, CKLF-CMTM1, CMTM2, DYNC1LI2,
DYNC1LI2-DT, PDP2, EXOC3L1, FBXL9P, TMEM208, AC027682.4, ENSG00000280214, CARMIL2, EDC4, ENSG00000289991, DPEP2, ENSG00000289618, RNU6-1262P, ENSG00000279693, AARS1, DDX19B, AC012184.1, ST3GAL2, ENSG00000279569, AP1G1, ATXN1L, ZNF821, RNU7-71P, ENSG00000279420, GLG1,
RFWD3, TMPOP2, ENSG00000261458, ZNRF1, AC099508.1, RPS4Y1P1, AC009054.2, DUXB, NUDT7, LOC105371354, AC027279.2, AC009145.3, ENSG00000260479, AC092376.3, LINC01229, MAFTRR, C16orf46, ENSG00000245059, PKD1L2, ENSG00000279021, AC099524.1, ENSG00000289733, AC040169.3, TAF1C, WFDC1,
LINC02139, IRF8, ENSG00000268804, AC092723.5, ENSG00000289423, MAP1LC3B, KLHDC4, ZFPM1-AS1, RNF166, PIEZO1, ENSG00000205018, ACSF3, AC135782.3, CPNE7, MC1R, DRC4, PRDM7, LIAT1, LOC105371430, NXN, RILP, AC099684.3, AC090617.1, SMG6, SGSM2,
TSR1, ENSG00000289388, RAP1GAP2, HASPIN, RN7SL774P, MYBBP1A, ARRB2, CXCL16, MINK1, CHRNE, GP1BA, SLC25A11, ENO3, SPAG7, AC004771.4, NLRP1, AC004706.1, MIR4520-1, MIR4520-2, SLC16A13, AC003688.2, EIF5A, SPEM2, TNFSF12, TNFSF12-TNFSF13,
SOX15, ATP1B2, ENSG00000288748, ENSG00000288929, PER1, TMEM107, AURKB, GAS7, AC005291.2, AC005291.1, SCO1, ADPRM, ENSG00000263648, PIGL, TRPV2, AC093484.2, LINC02090, ENSG00000278864, PLD6, ENSG00000290056, ENSG00000280198, EVPLL, AC090286.1, ENSG00000263045, MFAP4,
AC004448.1, SLC47A1, AKAP10, AC004702.1, USP22, DHRS7B, NATD1, WSB1, MIR4522, ITM2BP1, VTN, RPS7P1, SUPT6H, SDF2, PROCA1, RAB34, RPL31P58, AC024267.3, FLOT2, AC024267.6, LOC101927018, TAOK1, AC068025.1, MIR4523, GIT1,
AC104564.4, RNU6-920P, SSH2, AC023389.1, ATAD5, EVI2B, LRRC37B, ENSG00000264300, C17orf75, AC079336.1, AC079336.4, ENSG00000279781, SPACA3, AC004147.1, LOC105371735, ENSG00000265356, AC022903.1, AC004223.2, NLE1, SLFN5, AC022916.1, ENSG00000289211, AC022706.1, AC060766.4, SLFN13,
AC015911.5, SLFN12L, PEX12, AP2B1, ENSG00000270977, LYZL6, MRM1, RPL23, SNORA21, LASP1, LASP1NB, ENSG00000266101, PPP1R1B, STARD3, PGAP3, GSDMB, ORMDL3, PSMD3, MIR6884, CCR7, KRT10, KRTAP2-4, AC019349.1, KRT15, ENSG00000278954,
JUP, GHDC, STAT5A, STAT3, PSMC3IP, AC067852.5, ENSG00000267765, AC100793.4, WNK4, PTGES3L-AARSD1, RUNDC1, PTGES3L, VAT1, BRCA1, NBR1, ENSG00000267002, ENSG00000267340, TMEM106A, ENSG00000279602, SLC4A1, AC003043.2, CCDC43, ENSG00000279879, EFTUD2, DNAAF19,
KIF18B, ENSG00000267334, NMT1, DCAKD, HEXIM1, AC142472.1, HEXIM2-AS2, FMNL1, ENSG00000267121, ENSG00000233483, ENSG00000267278, WNT3, MYL4, ENSG00000263293, EFCAB13, TBKBP1, AC018521.4, ATP5MC1, NGFR, FAM117A, KAT7, DLX4, ITGA3, PICART1, TMEM92,
CACNA1G, CACNA1G-AS1, WFIKKN2, TOB1, TOB1-AS1, AC005920.4, ENSG00000267452, AC034268.2, TOM1L1, AC004584.3, ENSG00000279281, LOC101927557, ENSG00000280028, MRPS23, AC015813.4, MPO, MIR142, MIR142HG, RNF43, ENSG00000285897, SEPTIN4, LOC124904154, ENSG00000290039, RNU1-108P, PPM1E,
PRR11, SKA2, ENSG00000278863, CLTC, AC091271.1, VMP1, PTRH2, HEATR6, WFDC21P, MED13, ENSG00000289293, LOC107985020, ENSG00000279713, MARCHF10, MARCHF10-DT, AC005828.2, LOC105371856, DCAF7, LIMD2, STRADA, PSMC5, FTSJ3, AC005803.1, TEX2, PECAM1,
MILR1, DDX5, ARHGAP27P1-BPTFP1-KPNA2P3, MIR6080, CEP112, PRKCA, ENSG00000289587, PITPNC1, BPTF, AC005332.6, ARSG, SLC16A6, PRKAR1A, LINC01482, MAP2K6, KCNJ2, KCNJ2-AS1, ENSG00000228639, LINC01152, AC097641.2, CD300A, CD300C, AC064805.1, RAB37, HID1,
SLC16A5, ARMC7, AC022211.3, SUMO2, ENSG00000228007, AC011933.4, MIR6785, SMIM5, GALK1, H3-3B, EVPL, UBALD2, ST6GALNAC1, MXRA7, AC005837.4, JMJD6, METTL23, RNU6-97P, LINC00868, MGAT5B, LOC105371899, ENSG00000280122, LOC400622, LINC01987, TNRC6C,
TMC8, IL40, ENSG00000279886, LINC01993, CEP295NL, AC100788.1, LGALS3BP, CANT1, C1QTNF1, CBX2, LINC01979, AC116025.2, ENSG00000289689, CARD14, SLC26A11, SGSH, RNF213, LOC400627, AC027601.4, RENO1, NPLOC4, PDE6G, MCRIP1, P4HB, AC145207.2,
ENSG00000263585, AC145207.7, ASPSCR1, DUS1L, FASN, SLC16A3, CD7, CYBC1, AC132938.6, ENSG00000279744, AC124283.1, AC144831.1, AP000915.2, TGIF1, ENSG00000262001, ARHGAP28, LOC124904242, RAB12, AP005899.2, NDUFV2, ENSG00000265257, ENSG00000288939, AP005899.1, TWSG1, TWSG1-DT,
AP001033.3, ENSG00000263627, ENSG00000266891, AP005209.2, LINC01254, CHMP1B, ENSG00000267199, AP005131.3, MIR4526, ESCO1, ANKRD29, RPL23AP77, OSBPL1A, ZNF521, SS18, ENSG00000263829, AC090206.1, AQP4-AS1, RNF138, ENSG00000265008, DTNA, ENSG00000279074, AC055840.1, AC091151.5, ST8SIA5-DT,
ENSG00000279366, SMAD2, ZBTB7C, AC090246.1, POLI, ENSG00000277324, C18orf54, STARD6, AC100847.1, AC105105.4, ENSG00000266946, AC104365.3, LOC124900406, ENSG00000267269, AC027514.2, NETO1, ENSG00000263958, CNDP2, ZNF407-AS1, PTGR3, NFATC1, ENSG00000279397, AC021594.2, ENSG00000279753, MIDN,
NDUFS7, RPS15, PLEKHJ1, SF3A2, MIR6789, SPPL2B, LSM7, SGTA, ZNF554, TLE6, AC005944.1, GNA11, GNA15, SMIM24, ENSG00000252408, ENSG00000289254, ZBTB7A, UBXN6, TICAM1, UHRF1, CATSPERD, LONP1, DUS3L, ENSG00000289543, RFX2-AS1,
CLPP, AC011491.3, ALKBH7, TNFSF9, TRIP10, GPR108, RETN, MCEMP1, ENSG00000269711, TRAPPC5, CLEC4GP1, AC010336.3, AC022146.2, ENSG00000267986, ENSG00000275787, ZNF121, ZNF561, ZNF561-AS1, AC008759.3, ENSG00000266950, OLFM2, PPAN, PPAN-P2RY11, AC011511.3, ICAM4,
RAVER1, ATG4D, MIR4748, SMARCA4, LDLR, ENSG00000267174, RAB3D, CCDC159, ZNF627, ZNF700, ENSG00000267179, ZNF443, ENSG00000268870, FARSA, RFX1, AC022098.4, RLN3, IL27RA, AC022098.2, ENSG00000266913, ADGRE5, ZNF333, ENSG00000273782, CLEC4OP, ENSG00000288618,
AP1M1, AC020911.3, KLF2-DT, ENSG00000290070, AC008764.7, ANKLE1, AC010463.3, ANO8, GTPBP3, PLVAP, FCHO1, JAK3, SLC5A5, ENSG00000279617, ENSG00000273654, ISYNA1, AC010335.1, UBA52, CRTC1, SUGP2, ARMC6, SLC25A42, ENSG00000064489, RFXANK, ENSG00000213999,
BORCS8, GATAD2A, ZNF101, AC123912.2, ENSG00000274503, ZNF675, BNIP3P39, C19orf12, ENSG00000289030, URI1, ENSG00000278875, ANKRD27, RGS9BP, NUDT19, ENSG00000267475, AC008738.2, KCTD15, ZNF181, AC020910.5, GRAMD1A, ENSG00000269303, HPN, FXYD3, FXYD1, U62631.1,
FFAR1, ETV2, KIRREL2, HCST, NFKBID, ENSG00000280194, WDR62, TBCB, POLR2I, ENSG00000279504, ZNF566, ZNF566-AS1, ZNF850, ZNF850-DT, ZNF573, ENSG00000267422, MAP4K1, AC104534.1, HNRNPL, AC011455.1, RINL, ENSG00000268510, RPS16, SUPT5H, TIMM50,
DYRK1B, ENSG00000291312, FBL, ZNF546, AC118344.1, NUMBL, ACTMAP, RAB4B, ENSG00000171570, HNRNPUL1, CCDC97, LOC105372401, EXOSC5, BCKDHA, ENSG00000268582, LYPD4, RPS19, CD79A, ZNF574, ENSG00000289115, POU2F2, ENSG00000254887, PAFAH1B3, PRR19, ZNF575,
PINLYP, MIR4531, NECTIN2, ENSG00000280087, CLASRP, GEMIN7, NKPD1, EXOC3L2, ERCC1, RTN2, EML2, RN7SL836P, AC093503.2, ENSG00000279161, AC008622.2, LOC124904731, NAPA, SNORD23, EMP3, RPL18, CA11, FGF21, NUCB1, NUCB1-AS1, FTL,
AC026803.2, CD37, PTH2, GFY, FLT3LG, ENSG00000273189, RPL13A, MIR150, FCGRT, MED25, MIR6800, MIR4751, NAPSA, NR1H2, ENSG00000289950, CTU1, SIGLEC17P, SIGLECL1, SIGLEC8, ENSG00000268267, SPACA6, ZNF766, ZNF321P, ZNF761, TPM3P9,
ENSG00000224579, NLRP7, GP6, TNNT1, DNAAF3-AS1, AC010327.5, AC010327.7, TMEM238, UBE2S, ENSG00000279063, ZNF581, ZNF580, ZNF460, ZNF460-AS1, ZNF274, ZNF544, ENSG00000283515, ERVK3-1, ZSCAN22, LOC105372480, ENSG00000252211, ZNF837, ENSG00000267858, ENSG00000269032, FAM110C,
LOC105373346, AC093390.2, RPS7, LOC124907726, ENSG00000289136, AC010729.2, LINC01871, ENSG00000235665, ID2, ENSG00000290023, AC093904.1, ITGB1BP1, AC082651.4, GRHL1, CYS1, RRM2, HPCAL1, LOC101929691, ODC1, ENSG00000257135, ROCK2, E2F6, GREB1, LOC105373432, MIR3681HG,
ENSG00000290030, DDX1, MYCNOS, AC010745.4, ENSG00000289364, ENSG00000213403, TTC32, ENSG00000271991, ENSG00000223734, PUM2, HS1BP3, ATAD2B, UBXN2A, ADCY3, DNAJC27, DNAJC27-AS1, DTNB, ASXL2, CIMIP2C, AGBL5, AC013403.2, CAD, ZNF513, KRTCAP3, IFT172,
SPATA31H1, SUPT7L, SLC4A1AP, AC104695.3, RNA5SP89, YPEL5, LBH, AL133243.3, ENSG00000223951, RASGRP3, ENSG00000187999, ENSG00000228262, MYADML, QPCT, LINC03063, ATL2, LINC02613, HNRNPLL, COX7A2L, MTA3, LOC107985876, AC010883.3, LINC01126, SOCS5, TTC7A,
MCFD2, CALM2, ENSG00000273269, AC073283.2, RN7SKP119, MSH2, FBXO11, LOC100506235, FOXN2, PPP1R21, ENSG00000272663, ENSG00000239995, AC008280.3, AC092839.2, ENSG00000289627, RTN4, ENSG00000290071, ENSG00000289606, CCDC88A, LOC124900537, ENSG00000202344, ENSG00000272180, ENSG00000229805, ENSG00000228590, AC007381.2,
REL, REL-DT, PUS10, PEX13, AHSA2P, XPO1, B3GNT2, TMEM17, EHBP1, AC092567.1, ENSG00000289943, ENSG00000251775, SLC1A4, CEP68, LINC02245, DNAAF10, PNO1, PPP3R1, PLEK, ENSG00000203395, RNU6-1216P, RNA5SP96, NFU1, AAK1, GMCL1,
PCBP1, C2orf42, PCYOX1, TGFA, CD207, TEX261, LOC105374796, ENSG00000258881, NAGK, AC007881.3, PAIP2B, ENSG00000289327, ENSG00000204872, TPRKB, DGUOK, WBP1, MRPL53, LBX2, LBX2-AS1, AC005041.3, TLX2, AUP1, HTRA2, LINC01291, LINC01293,
MIR5000, AC016716.2, RPL37P10, SUCLG1, ENSG00000289076, AC062037.3, MAT2A, PARTICL, GGCX, ST3GAL5, KDM3A, MAL, ENSG00000233850, AC103563.2, ENSG00000287362, AC012307.1, SNRNP200, LOC105373496, ARID5A, FAM178B, COX5B, ZAP70, UNC50, COA5, MGAT4A,
YWHAQP5, LINC02611, LYG2, AFF3, LONRF2, PDCL3, RFX8, LINC01870, MAP4K4, IL33R, SLC67A2, TMEM182, LOC100631243, ENSG00000230690, ENSG00000234177, LINC01159, AC108058.1, AC018802.2, ENSG00000290119, ENSG00000235522, UXS1, SULT1C4, LIMS1, NPHP1, BUB1,
LOC105373554, AC114776.1, AC017002.6, RN7SL297P, TTL, CHCHD5, CKAP2L, ENSG00000234174, PAX8-AS1, LINC01191, DDX18, ENSG00000226856, STEAP3, AC079988.1, AC023347.1, ENSG00000290113, MAP3K2, MAP3K2-DT, MYO7B, GPR17, SAP130, HS6ST1, ARHGEF4, ENSG00000226886, GPR39,
ENSG00000289534, RAB3GAP1, LCT-AS1, DARS1-AS1, CXCR4, ENSG00000289974, SPOPL, ENSG00000228043, ARHGAP15, ENSG00000231758, ZEB2, ACVR2A, ORC4, MBD5, ENSG00000232238, ENSG00000289474, MMADHC, RBM43, ARL5A, ARL6IP6, PRPF40A, ERMN, CCDC148, MIR6888, ENSG00000270893,
TANK, ENSG00000224467, SCN3A, GALNT3, AC009495.3, NOSTRIN, KLHL41, ENSG00000213160, UBR3, SP5, LINC01124, ENSG00000234350, GAD1, AC007405.2, AC007405.4, GORASP2, TLK1, DLX2, DLX2-DT, AC104088.3, ENSG00000278924, ITGA6, PDK1, ENSG00000225205, CDCA7,
WIPF1, CHRNA1, LNPK, HOXD8, ENSG00000237380, MTX2, LINC01117, AC074286.1, CHROMR, ENSG00000234663, ITGA4, ITPRID2, PDE1A, DUSP19, TFPI, GULP1, SLC40A1, MFSD6, NAB1, AC006460.2, GLS, STAT4, MYO1B, MYO1B-AS1, NABP1

Transcription factor: TAL1 (TAL bHLH transcription factor 1, erythroid differentiation factor)
